Organism: Schizosaccharomyces pombe
Source: Gene Ontology annotations
Aspect: molecular function
Evidence codes: IBA biological aspect of ancestor; IEA electronic annotation; ISO sequence orthology; ISS sequence or structural similarity; TAS traceable author statement

Genes annotated directly (5):
- atg15 (autophagy-associated lipase Atg15): enables, ISO
- dfr1: enables, TAS PMID:32920715
- nte1: enables, IEA; IBA
- plb1: enables, IEA; ISS
- plb3: enables, IEA; ISO

Genes annotated directly: enables, IEA (4):
SPOM_SPBC1348.10C, plb2, plb5, plb4

GO term: phosphatidylcholine lysophospholipase A1 activity
Catalysis of the reaction: a 1-acyl-sn-glycero-3-phosphocholine + H2O = a fatty acid + H+ + sn-glycerol 3-phosphocholine.
Identifier: GO:0004622
Synonyms: phosphatidylcholine lysophospholipase A1-type activity
Parent terms: is a lysophospholipase A1 activity
